Therapeutic Target Database, literature-reported target

Drugs by highest clinical status
Investigative: (35)S-labeled oligonucleotide

Class: mRNA target
Synonyms: mRNA of PKA alpha
Target: Protein kinase A alpha messenger RNA (PKA-alpha mRNA)
